Organism: Homo sapiens
Source: Enrichr library PFOCR Pathways 2023
Set type: genes read from a pathway figure of a published paper
Resource: https://pfocr.wikipathways.org/

Genes (35):
RELB, NLK, PLCG1, TRADD, EGF, TIRAP, LTBR, TRIM25, LBP, LAT, LCK, BLNK, PARP1, LYN, IRAK4, BCL10, MYD88, LTA, TRAF6, PLCG2, TRAF5, TRAF1, TRAF3, ATM, LTB,
XIAP, TRAF2, CD14, SYK, BCR, BTK, NGF, VCAM1, CD40, IRAK1

Gene list: PMC7176878 F2
Study: PMC7176878
